abnormal embryonic-extraembryonic boundary morphology
Mus musculus (genes given as human orthologs), Harmonizome dataset MPO Gene-Phenotype Associations

any structural anomaly in the delineating tissue and the segregation between the embryo proper and extraembryonic tissues (Mammalian Phenotype Ontology, MP_0003890)

Link: http://www.informatics.jax.org/searches/Phat.cgi?id=MP:0003890
Set type: phenotype
Association: gene-phenotype associations from phenotyping studies of knockout mice
Measurement: association by various assays depending on phenotype

Genes (30):
- APC (APC regulator of Wnt signaling pathway)
- ARC (activity regulated cytoskeleton associated protein)
- BMPR1A (bone morphogenetic protein receptor type 1A)
- BMPR2 (bone morphogenetic protein receptor type 2)
- BRCA1 (BRCA1 DNA repair associated)
- FGFR1 (fibroblast growth factor receptor 1)
- FOXA2 (forkhead box A2)
- FOXH1 (forkhead box H1)
- GCLC (glutamate-cysteine ligase catalytic subunit)
- GDF3 (growth differentiation factor 3)
- HIRA (histone cell cycle regulator)
- HSD17B12 (hydroxysteroid 17-beta dehydrogenase 12)
- HSP90B1 (heat shock protein 90 beta family member 1)
- HTT (huntingtin)
- LDB1 (LIM domain binding 1)
- LHX1 (LIM homeobox 1)
- MAX (MYC associated transcriptional regulator X)
- NODAL (nodal growth differentiation factor)
- OTX2 (orthodenticle homeobox 2)
- PALB2 (partner and localizer of BRCA2)
- PLPP3 (phospholipid phosphatase 3)
- POU2F1 (POU class 2 homeobox 1)
- RAC1 (Rac family small GTPase 1)
- SMAD2 (SMAD family member 2)
- SMAD4 (SMAD family member 4)
- TFAP2C (transcription factor AP-2 gamma)
- TLN1 (talin 1)
- TRIM33 (tripartite motif containing 33)
- TSG101 (tumor susceptibility 101)
- YAP1 (Yes1 associated transcriptional regulator)
